Transcription factor: POU3F1 (POU class 3 homeobox 1)
Species: Homo sapiens
Database: ChEA3 tissue library, heart
Content: genes co-expressed with the factor in samples of this tissue

Co-expressed genes (300):
RTN4R, CLDN6, PALM3, PKLR, GRB7, DPEP3, ADGRG5, HTR2C, VSTM2B, TMEM132D, CD164L2, FXYD7, KCNQ2, CPNE9, PDE6G, FAM131B, CKMT1A, C19orf84, SEPHS1, EPHA1, RHOV, CARMIL2, MROH3P, UNC5A, KREMEN2,
LARGE2, AC104131.1, CLDN7, CYP2S1, ETV4, RTBDN, KRTCAP3, FBXL16, ECEL1, CKMT1B, JPH4, CRYBG2, CBLC, MATK, CRB3, C1QL2, FGF4, CLDN3, ZNF581, NANOGP8, BNIP3P9, LSR, C1orf94, RPL8, TCERG1L,
EPHX3, TERT, SUSD3, DPPA2, GUCA1A, KLK13, CAPG, SALL3, CD19, GPR143, PKMYT1, HMGA1, PADI3, RPS6KA1, CDC20, ELMO3, SOX15, TUBB2B, DCAF12L1, HTR3A, RP11-240B13.2, POU5F1, FBXO2, GPC2, NYAP1,
SNCB, TMEM125, FCHO1, BCL2L12, LHFPL4, SPINT1, CALB1, GRIK5, GRM4, RASAL1, ZNF165, SULT4A1, PYDC1, PRSS8, SMIM24, GABRQ, KIF21B, SLC2A1, PTPRN, CCDC92B, SEMG1, NANOGP2, SNRPA, AP1M2, BRSK2,
FZD10, LGALS7, COL9A3, KLK8, LMTK3, KDF1, PYY, P2RX2, ADD2, EEF1A1P17, MAGEB17, AADACL3, FA2H, CHTF18, CARMIL3, DBNDD1, UTF1, PHC1, CRMP1, FGF19, ZFP42, RP11-104D3.2, MEIOB, CDCA5, CRYGEP,
SOCS1, NLRP2, GNG4, MAD2L2, PDZD4, FAM220CP, THOC6, SYT6, SOX8, SLC32A1, ANKRD24, RNASEH2A, NPAS1, FOXH1, KIF5A, ZNF296, PSRC1, LYPD3, FBL, DDIT4, GRIK4, FOXB1, ZDHHC22, RBM46, DHDH,
GLDC, TEDC2, GAL, CLN8, RPL10L, LGALS7B, PKP3, FAM120A2P, RP11-44N17.1, GPR3, LPAR2, ANO9, GABRA5, HPDL, TRIM28, RAB38, CDC42BPG, SYNGR3, RP11-759L5.2, TUBB8, RTP1, ST14, RP1-4G17.5, VRTN, C2CD4C,
KIF1A, N4BP3, CRIPTO3, RPSAP28, DENND1C, TTC9, GDAP1L1, PRKCG, CHGA, PRR35, LLNLF-173C4.2, CRIPTO, RESP18, PLK1, TUBB8P7, PABPC1L2B, CNIH2, RPS2, MTFP1, SNRPB, UBBP4, RPL39L, HMGA1P1, GAPDHP63, NMU,
CRABP1, ALYREF, RP11-214N15.5, ZIC2, FAM90A28P, UBE2C, FOXA3, EFNA3, RP11-307I14.2, C13orf42, PIF1, LMNB2, MFSD6L, RP11-543B16.2, ARHGEF16, KIFC1, LRRC61, MAGEA4, KIF2C, RPS23P7, CRYGD, NECAB2, AF165138.7, ZSCAN10, PMAIP1,
SLC25A3P1, ACTG1, POC1A, SLC7A10, GARIN1B, RP11-166J22.1, NUDT15, ABHD12B, RPL34P33, SLC4A11, NLRP7, EEF1A1P15, VASH2, PRKCZ, ALPG, NELFA, BARX1, PHF21B, RPSAP11, UBE2S, NKX1-2, CHRNA9, KCNF1, KMT5C, DPF1,
NPM3, RP11-389O22.4, CILP2, EBI3, NR1I2, TUBB2BP1, TCF3, GAPDHP65, RAX, VGF, RCOR2, SHISA7, RPL4P3, CDH1, GRHL3, DRD4, TEX19, NUDT10, CKS2, UBE2SP2, AEN, LIMD2, GAPDHP44, NUDT1, TOP1MT,
HES6, LCK, MCM7, MAGEA2B, TMEFF1, RBPJL, SCGB3A2, PMEL, HLA-G, TUBB8B, EEF1A1P38, RCE1, DMRTB1, HHLA1, ESPN, EEF1A1P12, RRP9, CFAP95, RPRM, RP11-440K22.1, RP11-388B24.4, RP11-126D17.1, CTC-458A3.1, L1TD1, ACTBP2
